ITLN2 (Homo sapiens): relations recorded in curated interaction databases

ITLN2 interacts with A2M (BioGRID) [PMID 33961781]; ALB (BioGRID) [PMID 33961781]; ALDH1A1 (BioGRID) [PMID 33961781]; APOA1 (BioGRID) [PMID 33961781]; AZGP1 (BioGRID) [PMID 33961781]; BIRC6 (BioGRID) [PMID 33961781]; BPIFA1 (BioGRID) [PMID 33961781]; BPIFB1 (BioGRID) [PMID 33961781]; BPIFB2 (BioGRID) [PMID 33961781]; C3 (BioGRID) [PMID 33961781]; C6orf58 (BioGRID) [PMID 33961781]; CALML5 (BioGRID) [PMID 33961781]; CASP14 (BioGRID) [PMID 33961781]; COL4A2 (BioGRID) [PMID 26186194]; CST1 (BioGRID) [PMID 33961781]; CST4 (BioGRID) [PMID 33961781]; DMBT1 (BioGRID) [PMID 33961781]; ENDOG (IntAct/BioGRID) [PMID 26186194, 28514442, 33961781]; HAL (BioGRID) [PMID 33961781]; HBB (BioGRID) [PMID 33961781]; HOGA1 (BioGRID) [PMID 33961781]; HP (BioGRID) [PMID 33961781]; HSPA5 (BioGRID) [PMID 33961781]; HSPD1 (BioGRID) [PMID 33961781]; IGLL5 (BioGRID) [PMID 33961781].
ITLN2 interacts with ITLN1 (IntAct/BioGRID) [PMID 26186194, 28514442, 33961781]; JCHAIN (BioGRID) [PMID 33961781]; LACRT (BioGRID) [PMID 33961781]; LCN1 (BioGRID) [PMID 33961781]; LCN2 (BioGRID) [PMID 33961781]; LONP1 (BioGRID) [PMID 33961781]; LTF (BioGRID) [PMID 33961781]; LYZ (BioGRID) [PMID 33961781]; MPO (BioGRID) [PMID 33961781]; MUC5B (BioGRID) [PMID 33961781]; OPRPN (BioGRID) [PMID 33961781]; ORM1 (BioGRID) [PMID 33961781]; PIGR (BioGRID) [PMID 33961781]; PIP (BioGRID) [PMID 33961781]; PPIA (BioGRID) [PMID 33961781]; PPIB (BioGRID) [PMID 33961781]; PPP2R5A (BioGRID) [PMID 33961781]; PPP2R5B (BioGRID) [PMID 33961781]; PRR4 (BioGRID) [PMID 33961781]; PSMD10 (BioGRID) [PMID 33961781]; RAB1A (BioGRID) [PMID 33961781]; SCGB1D2 (BioGRID) [PMID 33961781]; SCGB2A1 (BioGRID) [PMID 33961781]; SERPINA1 (BioGRID) [PMID 33961781]; SERPINB3 (BioGRID) [PMID 33961781].
ITLN2 interacts with SERPINB4 (BioGRID) [PMID 33961781]; TCN1 (BioGRID) [PMID 33961781]; TF (BioGRID) [PMID 33961781]; TGM1 (BioGRID) [PMID 33961781]; TTR (BioGRID) [PMID 33961781]; ZG16B (BioGRID) [PMID 33961781].